# Erythropoietic Protoporphyria 2

Organism: Homo sapiens
Source: Rat Genome Database disease ontology annotations
Evidence codes: IAGP association of genotype and phenotype

An autosomal dominant metabolic disorder of heme biosynthesis, resulting in abnormal accumulation of the heme biosynthesis intermediate protoporphyrin IX (PPIX). (OMIM)

Genes annotated directly (2):
- CLPX (caseinolytic mitochondrial matrix peptidase chaperone subunit X): IAGP from OMIM; IAGP from ClinVar PMID:25741868; IAGP from ClinVar PMID:28492532
- FECH (ferrochelatase): IAGP from ClinVar; IAGP from ClinVar PMID:11753383; IAGP from ClinVar PMID:20105171

Identifier: DOID:9009003
Synonyms: EPP2
Parent terms: is a erythropoietic protoporphyria
